Organism: Homo sapiens
Source: Harmonizome dataset GO Biological Process Annotations
Set type: biological process
Association: gene-biological process associations from curated gene annotations
Measurement: association by literature curation

Genes (11):
- ANKRD27 (ankyrin repeat domain 27)
- ANKRD50 (ankyrin repeat domain 50)
- ENTR1 (endosome associated trafficking regulator 1)
- MICALL1 (MICAL like 1)
- RAB11B (RAB11B, member RAS oncogene family)
- SNX27 (sorting nexin 27)
- VPS26A (VPS26 retromer complex component A)
- VPS29 (VPS29 retromer complex component)
- VPS35 (VPS35 retromer complex component)
- WASHC1 (WASH complex subunit 1)
- WASHC2C (WASH complex subunit 2C)

Gene list: retrograde transport, endosome to plasma membrane
The directed movement of membrane-bounded vesicles from endosomes back to the plasma membrane, a trafficking pathway that promotes the recycling of internalized transmembrane proteins. (Gene Ontology, GO_1990126)
Link: http://amigo.geneontology.org/amigo/term/GO:1990126
